Organism: Arabidopsis thaliana
Source: Gene Ontology annotations
Aspect: biological process
Evidence codes: IBA biological aspect of ancestor

Genes annotated directly (2):
- PHS2 (alpha-glucan phosphorylase 2): involved in, IBA
- PHS1: involved in, IBA

Further genes annotated to more specific terms (10):
- ATG18C (autophagy-like protein)
- ATG18B (autophagy 18 B-like protein)
- AtATG18a (Transducin/WD40 repeat-like superfamily protein)
- ATG18D (autophagy 18 D-like protein)
- G18E (autophagy-related protein 18E)
- ATG10 (autophagocytosis-associated family protein)
- ATG12A (Ubiquitin-like superfamily protein)
- ATG2
- ATG3 (autophagy 3 (APG3))
- APG12B (Ubiquitin-like superfamily protein)

GO term: glycogen catabolic process
The chemical reactions and pathways resulting in the breakdown of glycogen, a polydisperse, highly branched glucan composed of chains of D-glucose residues.
Identifier: GO:0005980
Synonyms: glycogen breakdown; glycogen catabolism; glycogen degradation; glycogenolysis
Parent terms: is a glycogen metabolic process; is a glucan catabolic process
Child terms with annotated genes: glycophagy (10)
